negative regulation of necroptotic process
Danio rerio, Gene Ontology annotations

Any process that decreases the rate, frequency or extent of a necroptotic process, a necrotic cell death process that results from the activation of endogenous cellular processes, such as signaling involving death domain receptors or Toll-like receptors.

Identifier: GO:0060546
Parent terms: is a regulation of necroptotic process; is a negative regulation of programmed necrotic cell death
Regulates: negatively regulates necroptotic process
Aspect: biological process
Evidence codes: ISS sequence or structural similarity

Genes annotated directly (1):
- adprs (ADP-ribosylserine hydrolase): involved in, ISS
